Organism: Homo sapiens
Source: Enrichr library Rummagene kinases
Set type: gene sets mined from supplementary tables of open-access papers
Resource: https://rummagene.com/

Genes (12):
ANGPT4, BCL2L1, CD151, ELMO1, GPM6B, GPRC5C, IGF2BP1, KIT, N4BP2, SFRP2, SPATA13, TTC14

Gene set: PMC6308911-mmc1.xlsx-ChEA IR IGH NGH-Unnamed 42 INSR
Study: PMC6308911
